Set: PMC8805254-12916 2022 2245 MOESM2 ESM.docx-0-GLI3 GLI3
Species: Homo sapiens
Database: Enrichr library Rummagene transcription factors
Study: PMC8805254
Set type: gene sets mined from supplementary tables of open-access papers
Resource: https://rummagene.com/

Genes (14):
KMT2A IRS2 GNAS KIT HRAS KEAP1 IDH1 HNF1A GNAQ KDR IDH2 GNA11 JAK2 JAK3
